microRNA set: Nwd2
Species: Mus musculus
Database: miEAA, miRTarBase mature

microRNAs (2):
- mmu-miR-155-5p
- mmu-miR-365-3p
